Organism: Drosophila melanogaster
Source: Alliance of Genome Resources disease annotations
Evidence codes: IEA electronic annotation

Associated genes (36):
- Caf1-105 (Chromatin assembly factor 1, p105 subunit): marker via orthology, IEA based on CHAF1B (Hsa)
- CG11262 (uncharacterized protein): implicated via orthology, IEA based on OCA2 (Hsa)
- CG13801 (uncharacterized protein): implicated via orthology, IEA based on OCA2 (Hsa)
- CG31693 (uncharacterized protein): implicated via orthology, IEA based on OCA2 (Hsa)
- CTCF (CTCF): implicated via orthology, IEA based on CTCF (Hsa)
- DCX-EMAP (Doublecortin-domain-containing echinoderm-microtubule-associated protein): implicated via orthology, IEA based on EML1 (Hsa)
- Ddr (Discoidin domain receptor): marker via orthology, IEA based on DDR1 (Hsa) | implicated via orthology, IEA based on DDR1 (Hsa)
- Fancd2 (Fancd2): marker via orthology, IEA based on FANCD2 (Hsa)
- GstT1 (Glutathione S transferase T1): implicated via orthology, IEA based on GSTT1 (Hsa)
- GstT2 (Glutathione S transferase T2): implicated via orthology, IEA based on GSTT1 (Hsa)
- GstT3 (Glutathione S transferase T3): implicated via orthology, IEA based on GSTT1 (Hsa)
- GstT4 (Glutathione S transferase T4): implicated via orthology, IEA based on GSTT1 (Hsa)
- hoe1 (hoepel1): implicated via orthology, IEA based on OCA2 (Hsa)
- hoe2 (hoepel2): implicated via orthology, IEA based on OCA2 (Hsa)
- Hr96 (Hormone receptor-like in 96): implicated via orthology, IEA based on VDR (Hsa)
- lilli (lilliputian): marker via orthology, IEA based on AFF4 (Hsa)
- nec (necrotic): marker via orthology, IEA based on AGT (Hsa)
- Pdcd4 (Programmed cell death 4): marker via orthology, IEA based on PDCD4 (Hsa)
- Ret (Ret oncogene): implicated via orthology, IEA based on RET (Hsa)
- RhoGAP92B (Rho GTPase activating protein at 92B): implicated via orthology, IEA based on ARHGAP44 (Hsa)
- sima (similar): marker via orthology, IEA based on HIF1A (Hsa)
- smal (smoke alarm): implicated via orthology, IEA based on DDR1 (Hsa) | marker via orthology, IEA based on DDR1 (Hsa)
- Spn27A (Serpin 27A): marker via orthology, IEA based on AGT (Hsa)
- Spn28B (Serpin 28B): marker via orthology, IEA based on AGT (Hsa)
- Spn28Da (Serpin 28Da): marker via orthology, IEA based on AGT (Hsa)
- Spn28Db (Serpin 28Db): marker via orthology, IEA based on AGT (Hsa)
- Spn28F (Serpin 28F): marker via orthology, IEA based on AGT (Hsa)
- Spn31A (Serpin 31A): marker via orthology, IEA based on AGT (Hsa)
- Spn38F (Serpin 38F): marker via orthology, IEA based on AGT (Hsa)
- Spn42Dd (Serpin 42Dd): marker via orthology, IEA based on AGT (Hsa)
- Spn43Aa (Serpin 43Aa): marker via orthology, IEA based on AGT (Hsa)
- Spn47C (Serpin 47C): marker via orthology, IEA based on AGT (Hsa)
- Spn53F (Serpin 53F): marker via orthology, IEA based on AGT (Hsa)
- Spn55B (Serpin 55B): marker via orthology, IEA based on AGT (Hsa)
- Spn88Ea (Serpin 88Ea): marker via orthology, IEA based on AGT (Hsa)
- Spn88Eb (Serpin 88Eb): marker via orthology, IEA based on AGT (Hsa)

Further genes annotated to more specific terms (5):
Cdk4, Lkb1, Mitf, Raf, spn-B

Disease: skin melanoma
A skin cancer that has material basis in melanocytes.
Identifier: DOID:8923
Synonyms: cutaneous malignant melanoma; cutaneous melanoma; hereditary dysplastic nevus syndrome; malignant melanoma of skin
Parent terms: is a melanoma; is a skin cancer
Child terms with annotated genes: familial melanoma (5)
